positive regulation of telomere capping
Sus scrofa, Gene Ontology annotations

Any process that activates or increases the frequency, rate or extent of telomere capping.

Identifier: GO:1904355
Synonyms: positive regulation of telomere end protection; up regulation of telomere capping; up regulation of telomere end protection; up-regulation of telomere capping; up-regulation of telomere end protection; upregulation of telomere capping
Parent terms: is a positive regulation of telomere maintenance; is a regulation of telomere capping
Regulates: positively regulates telomere capping
Aspect: biological process
Evidence codes: IEA electronic annotation

Genes annotated directly: involved in, IEA (4):
NABP2 RTEL1 TNKS TNKS2
